# Heart Failure, Diastolic

Organism: Homo sapiens
Source: DisGeNET, all sources
Class: Disease or Syndrome

Score 0.3 or more (33):
- ADRA1D (adrenoceptor alpha 1D)
- ALOX15 (arachidonate 15-lipoxygenase)
- KLF9 (KLF transcription factor 9)
- CDC25B (cell division cycle 25B)
- COL4A1 (collagen type IV alpha 1 chain)
- COL6A1 (collagen type VI alpha 1 chain)
- COL8A1 (collagen type VIII alpha 1 chain)
- ELK3 (ETS transcription factor ELK3)
- FHL1 (four and a half LIM domains 1)
- CXCL3 (C-X-C motif chemokine ligand 3)
- MYH6 (myosin heavy chain 6)
- MYH7 (myosin heavy chain 7)
- NPPA (natriuretic peptide A)
- FXYD3 (FXYD domain containing ion transport regulator 3)
- PTPN3 (protein tyrosine phosphatase non-receptor type 3)
- SFRP1 (secreted frizzled related protein 1)
- PTP4A2 (protein tyrosine phosphatase 4A2)
- CREG1 (cellular repressor of E1A stimulated genes 1)
- APLN (apelin)
- TRDN (triadin)
- WDR45 (WD repeat domain 45)
- PLXND1 (plexin D1)
- KANK2 (KN motif and ankyrin repeat domains 2)
- SIPA1L1 (signal induced proliferation associated 1 like 1)
- NUPR1 (nuclear protein 1, transcriptional regulator)
- CYRIB (CYFIP related Rac1 interactor B)
- EPN3 (epsin 3)
- AKIP1 (A-kinase interacting protein 1)
- HAMP (hepcidin antimicrobial peptide)
- MS4A6A (membrane spanning 4-domains A6A)
- PIK3IP1 (phosphoinositide-3-kinase interacting protein 1)
- ANKRD23 (ankyrin repeat domain 23)
- FIBIN (fin bud initiation factor homolog)

Score below 0.1, mostly text-mined (22):
ACE, AGTR1, CCN2, IL6, MYBPC3, REN, TNF, AGT, AHSG, ATP2A2, CRP, CYP27B1, CCN1, NPPB, PVALB, ST2, TGFB1, TTN, MADD, SOCS3, SCGN, ANKRD1

UMLS: C1135196
